Organism: Saccharomyces cerevisiae
Source: YeastEnrichr library WikiPathways 2018
Set type: genes taking part in a curated pathway

Genes (15):
- CRF1 (Crf1p)
- CYR1 (adenylate cyclase)
- FHL1 (Fhl1p)
- GPR1 (Gpr1p)
- IFH1 (Ifh1p)
- MAF1 (RNA polymerase III-inhibiting protein MAF1)
- RPO21 (DNA-directed RNA polymerase II core subunit RPO21)
- RPO31 (DNA-directed RNA polymerase III core subunit RPO31)
- RRN3 (rDNA-binding RNA polymerase I transcriptional factor)
- SCH9 (serine/threonine protein kinase SCH9)
- SFP1 (zinc-coordinating transcription factor SFP1)
- TPK1 (cAMP-dependent protein kinase catalytic subunit TPK1)
- TPK2 (cAMP-dependent protein kinase catalytic subunit TPK2)
- TPK3 (cAMP-dependent protein kinase catalytic subunit TPK3)
- YAK1 (serine/threonine protein kinase YAK1)

Gene list: Nutrient control of ribosomal gene expression WP2869
